Organism: Mus musculus
Source: Alliance of Genome Resources disease annotations
Evidence codes: IEA electronic annotation

Associated genes (1):
- Cdan1 (codanin 1): implicated via orthology, IEA based on CDAN1 (Hsa)

Disease: congenital dyserythropoietic anemia type Ia
A congenital dyserythropoietic anemia type I that has material basis in homozygous or compound heterozygous mutation in the CDAN1 gene on chromosome 15q15.2.
Identifier: DOID:0111398
Synonyms: ANEMIA, CONGENITAL DYSERYTHROPOIETIC, TYPE 1A; CDA Ia; CDAN1A; CDAN1-RELATED CONDITION; CDA type Ia
Parent terms: is a autosomal recessive disease; is a congenital dyserythropoietic anemia type I
